ATP-dependent DNA damage sensor activity
Aspergillus nidulans FGSC A4, Gene Ontology annotations

A molecule that recognises toxic DNA structures, and initiates a signaling response, driven by ATP hydrolysis.

Identifier: GO:0140664
Synonyms: ATP-dependent DNA damage sensing activity
Parent terms: is a ATP-dependent activity, acting on DNA; is a DNA damage sensor activity
Aspect: molecular function
Evidence codes: IBA biological aspect of ancestor; IEA electronic annotation

Genes annotated directly (2):
- ANIA_01708 (mismatch repair ATPase MSH6): contributes to, IBA | enables, IEA
- ANIA_10621 (mismatch repair ATPase MSH2): contributes to, IBA | enables, IEA

Genes annotated directly: enables, IEA (10):
ANIA_06728, msh3, ANIA_09092, ANIA_01564, ANIA_01479, ANIA_00126, ANIA_04365, ANIA_06316, ANIA_10145, ANIA_01237
